Organism: Xenopus laevis
Source: Alliance of Genome Resources disease annotations
Evidence codes: IEA electronic annotation

Associated genes (4):
- fgf23.2.L (fibroblast growth factor 23, gene 2 L homeolog): implicated via orthology, IEA based on FGF23 (Hsa)
- fgf23.2.S (fibroblast growth factor 23, gene 2 S homeolog): implicated via orthology, IEA based on FGF23 (Hsa)
- fgf23.L (fibroblast growth factor 23, gene 1 L homeolog): implicated via orthology, IEA based on FGF23 (Hsa)
- fgf23.S (fibroblast growth factor 23, gene 1 S homeolog): implicated via orthology, IEA based on FGF23 (Hsa)

Disease: autosomal dominant hypophosphatemic rickets
A rickets characterized by low levels of serum phosphate and elevated levels of ALP and phosphaturia and that has material basis in autosomal dominant inheritance.
Identifier: DOID:0050948
Synonyms: ADHR; autosomal dominant hypophosphatemia; hypophosphatemic rickets, dominant; vitamin D-resistant rickets, autosomal dominant
Parent terms: is a autosomal dominant disease; is a Familial Hypophosphatemic Rickets
